Organism: Homo sapiens
Source: GenCC gene-disease validity submissions

Genes (1):
- ADRA2A (adrenoceptor alpha 2A): limited (autosomal dominant, Ambry Genetics)

Disease: lipodystrophy, familial partial, type 8
Identifier: MONDO:0958022
